Organism: Gallus gallus
Source: Gene Ontology annotations
Aspect: molecular function
Evidence codes: IBA biological aspect of ancestor; IEA electronic annotation

Genes annotated directly (1):
- SCARA5: enables, IEA; IBA

GO term: ferritin receptor activity
Combining with ferritin, and delivering ferritin into the cell via endocytosis.
Identifier: GO:0070287
Synonyms: ferritin complex receptor activity
Parent terms: is a cargo receptor activity
